# Primary Focal Segmental Glomerulosclerosis FSGS(Homo sapiens)

Organism: Homo sapiens
Source: Harmonizome dataset WikiPathways Pathways 2014
Set type: pathway

Genes (70):
- CDKN1B (cyclin dependent kinase inhibitor 1B)
- MYO1E (myosin IE)
- PAX2 (paired box 2)
- LMX1B (LIM homeobox transcription factor 1 beta)
- AGRN (agrin)
- CTSL (cathepsin L)
- LRP6 (LDL receptor related protein 6)
- PLCG1 (phospholipase C gamma 1)
- NPHS1 (NPHS1 adhesion molecule, nephrin)
- CLDN1 (claudin 1)
- CAMK2B (calcium/calmodulin dependent protein kinase II beta)
- LRP5 (LDL receptor related protein 5)
- SYNPO (synaptopodin)
- ITGB3 (integrin subunit beta 3)
- KRT8 (keratin 8)
- FYN (FYN proto-oncogene, Src family tyrosine kinase)
- COL4A4 (collagen type IV alpha 4 chain)
- CDH2 (cadherin 2)
- CTNNB1 (catenin beta 1)
- NOTCH1 (notch receptor 1)
- KIRREL3 (kirre like nephrin family adhesion molecule 3)
- PLAUR (plasminogen activator, urokinase receptor)
- ITGB4 (integrin subunit beta 4)
- ITGA3 (integrin subunit alpha 3)
- TRPC6 (transient receptor potential cation channel subfamily C member 6)
- CD151 (CD151 molecule (Raph blood group))
- CD80 (CD80 molecule)
- DAG1 (dystroglycan 1)
- LAMA5 (laminin subunit alpha 5)
- PCNA (proliferating cell nuclear antigen)
- NPHS2 (NPHS2 stomatin family member, podocin)
- UTRN (utrophin)
- COL4A5 (collagen type IV alpha 5 chain)
- MME (membrane metalloendopeptidase)
- MYH9 (myosin heavy chain 9)
- FAT1 (FAT atypical cadherin 1)
- ACTN4 (actinin alpha 4)
- PTK2 (protein tyrosine kinase 2)
- SCARB2 (scavenger receptor class B member 2)
- AKT1 (AKT serine/threonine kinase 1)
- INF2 (inverted formin 2)
- CDKN1C (cyclin dependent kinase inhibitor 1C)
- DNM1 (dynamin 1)
- LIMS1 (LIM zinc finger domain containing 1)
- JAG1 (jagged canonical Notch ligand 1)
- KIRREL2 (kirre like nephrin family adhesion molecule 2)
- VIM (vimentin)
- COL4A3 (collagen type IV alpha 3 chain)
- PARVA (parvin alpha)
- LAMB2 (laminin subunit beta 2)
- PLCE1 (phospholipase C epsilon 1)
- DKK1 (dickkopf Wnt signaling pathway inhibitor 1)
- WNT1 (Wnt family member 1)
- ITGB1 (integrin subunit beta 1)
- TLN1 (talin 1)
- VCL (vinculin)
- CR1 (complement C3b/C4b receptor 1 (Knops blood group))
- TLR4 (toll like receptor 4)
- PODXL (podocalyxin like)
- NCK1 (NCK adaptor protein 1)
- IRF6 (interferon regulatory factor 6)
- YWHAQ (tyrosine 3-monooxygenase/tryptophan 5-monooxygenase activation protein theta)
- CDKN1A (cyclin dependent kinase inhibitor 1A)
- MKI67 (marker of proliferation Ki-67)
- WT1 (WT1 transcription factor)
- ITGAV (integrin subunit alpha V)
- ILK (integrin linked kinase)
- PTPRO (protein tyrosine phosphatase receptor type O)
- CD2AP (CD2 associated protein)
- SMARCAL1 (SNF2 related chromatin remodeling annealing helicase 1)

Link: http://www.wikipathways.org/instance/WP2572_r79947
